Organism: Homo sapiens
Source: Enrichr library GTEx Tissues V8 2023
Set type: genes expressed above or below average in a tissue or tissue sample
Resource: https://gtexportal.org/home/

Up-regulated or higher (100):
AFAP1L2, ANGPTL7, APOD, ARHGAP19, ARHGEF10, BIRC7, BMP8B, CADM4, CASKIN2, CDH19, CDH7, CDO1, CHEK2, CLCN2, CLDN19, CLDN20, CNTF, COL28A1, CYP4B1, DCLK3, DHH, DRP2, EBF2, EGFL8, EGR2,
EXTL1, FAM178B, FGF4, FGFBP2, FMNL3, FOXD1, FOXD2, FOXD3, FRMD1, FRMD8, GAL3ST1, GAS2L3, GJC3, GLI1, HSPA12A, IGFBP6, IL17B, INF2, ITGA6, KANK4, KCNK12, KCTD11, KIF19, LCTL, LGI2,
LGI4, LHPP, LMTK1, MAPK8IP1, MATN3, MIA, MLIP, MPZ, NCMAP, NDRG1, NEK1, NGFR, NRIP2, OR6B2, OR6B3, OTUD7B, PAPLN, PLEKHA4, PLEKHG7, PLLP, PMP2, PMP22, PRICKLE1, PRRG3, PRX,
PTPDC1, PTPRU, RTKN, SBSPON, SECISBP2L, SEMA3B, SEMA4C, SEMA5A, SFRP5, SHC4, SLC16A12, SLC25A48, SLC2A1, SLC6A20, SMCO3, SORCS1, SPTBN5, ST6GALNAC2, TAX1BP3, TMEM215, TMPRSS5, USP53, VIT, WNT6, ZDHHC8

Gene set: Nerve - Tibial Male 20-29
